# Situs ambiguus

Organism: Homo sapiens
Source: Enrichr library DisGeNET
Set type: genes associated with a disease
Resource: https://www.disgenet.org

Genes (52):
- DNAAF4 (dynein axonemal assembly factor 4)
- CFC1 (cryptic, EGF-CFC family member 1)
- ODAD3 (outer dynein arm docking complex subunit 3)
- ZMYND10 (zinc finger MYND-type containing 10)
- NODAL (nodal growth differentiation factor)
- DNAAF2 (dynein axonemal assembly factor 2)
- ZIC1 (Zic family zinc finger 1)
- OTX2 (orthodenticle homeobox 2)
- GALNT11 (polypeptide N-acetylgalactosaminyltransferase 11)
- UBR1 (ubiquitin protein ligase E3 component n-recognin 1)
- DNAAF5 (dynein axonemal assembly factor 5)
- CFAP53 (cilia and flagella associated protein 53)
- DNAI1 (dynein axonemal intermediate chain 1)
- LEFTY2 (left-right determination factor 2)
- UVRAG (UV radiation resistance associated)
- DNAAF1 (dynein axonemal assembly factor 1)
- GLI1 (GLI family zinc finger 1)
- DNAH11 (dynein axonemal heavy chain 11)
- NPHP4 (nephrocystin 4)
- SPAG1 (sperm associated antigen 1)
- DNAAF3 (dynein axonemal assembly factor 3)
- CRIPTO (cripto, EGF-CFC family member)
- PKD2 (polycystin 2, transient receptor potential cation channel)
- DNAI2 (dynein axonemal intermediate chain 2)
- GDF1 (growth differentiation factor 1)
- SESN1 (sestrin 1)
- DNAH5 (dynein axonemal heavy chain 5)
- SHROOM3 (shroom family member 3)
- EVC (EvC ciliary complex subunit 1)
- ODAD2 (outer dynein arm docking complex subunit 2)
- MNDA (myeloid cell nuclear differentiation antigen)
- DNAL1 (dynein axonemal light chain 1)
- DNAAF11 (dynein axonemal assembly factor 11)
- DYNC2H1 (dynein cytoplasmic 2 heavy chain 1)
- HES7 (hes family bHLH transcription factor 7)
- ACVR2B (activin A receptor type 2B)
- DNAH6 (dynein axonemal heavy chain 6)
- DYNC2LI1 (dynein cytoplasmic 2 light intermediate chain 1)
- PCBD1 (pterin-4 alpha-carbinolamine dehydratase 1)
- CRELD1 (CRELD disulfide isomerase 1)
- PRRX1 (paired related homeobox 1)
- GJA1 (gap junction protein alpha 1)
- EVC2 (EvC ciliary complex subunit 2)
- CFAP298 (cilia and flagella associated protein 298)
- PQBP1 (polyglutamine binding protein 1)
- PKD1L1 (polycystin 1 like 1, transient receptor potential channel interacting)
- MMP21 (matrix metallopeptidase 21)
- PKD1 (polycystin 1, transient receptor potential channel interacting)
- SHH (sonic hedgehog signaling molecule)
- FOXA2 (forkhead box A2)
- DNAAF6 (dynein axonemal assembly factor 6)
- ZIC3 (Zic family zinc finger 3)
